Organism: Homo sapiens
Source: miEAA, HMDD precursor

microRNAs (29):
hsa-let-7a-5p, hsa-let-7c, hsa-mir-1290, hsa-mir-1295a, hsa-mir-133b, hsa-mir-135b, hsa-mir-155, hsa-mir-16-1, hsa-mir-190a, hsa-mir-199a-1, hsa-mir-199a-2, hsa-mir-199b, hsa-mir-19b-1, hsa-mir-21, hsa-mir-214, hsa-mir-27a, hsa-mir-29a, hsa-mir-29c, hsa-mir-34b, hsa-mir-371a, hsa-mir-410, hsa-mir-422a, hsa-mir-448, hsa-mir-451a, hsa-mir-489,
hsa-mir-590, hsa-mir-601, hsa-mir-99a, hsa-mir-99b

microRNA set: Cardiomyopathy
